UDP-N-acetylglucosamine-lysosomal-enzyme N-acetylglucosaminephosphotransferase activity
Dictyostelium discoideum, Gene Ontology annotations

Catalysis of the reaction: UDP-N-acetyl-D-glucosamine + lysosomal-enzyme D-mannose = UMP + lysosomal-enzyme N-acetyl-D-glucosaminyl-phospho-D-mannose.

Identifier: GO:0003976
Parent terms: is a phosphotransferase activity, for other substituted phosphate groups
Aspect: molecular function
Evidence codes: IMP mutant phenotype

Genes annotated directly (1):
- gpt1 (hypothetical protein): enables, IMP PMID:20170636
